myelitis
Homo sapiens, Rat Genome Database disease ontology annotations

A spinal cord disease that is characterized by inflammation of the white matter or gray matter of the spinal cord.

Identifier: DOID:322
Synonyms: Infectious Myelitis; inflammatory myelopathies; Inflammatory Myelopathy; Myelitides; Spinal Cord Inflammation; Spinal Cord Inflammations
Parent terms: is a spinal cord disease; is a Central Nervous System Infections; is a Inflammation
Child terms with annotated genes: transverse myelitis (18); HTLV-1-associated myelopathy/tropical spastic paraparesis (14); poliomyelitis (1)
Evidence codes: IAGP association of genotype and phenotype

Genes annotated directly (1):
- HLA-DPB1 (major histocompatibility complex, class II, DP beta 1): susceptibility, IAGP PMID:22884298

Further genes annotated to more specific terms (31):
- AQP4 (aquaporin 4)
- C3 (complement C3)
- CD59 (CD59 molecule (CD59 blood group))
- CHI3L1 (chitinase 3 like 1)
- CHIA (chitinase acidic)
- CHIT1 (chitinase 1)
- CTLA4 (cytotoxic T-lymphocyte associated protein 4)
- CXCL8 (C-X-C motif chemokine ligand 8)
- FOXP3 (forkhead box P3)
- GFAP (glial fibrillary acidic protein)
- HLA-DQB1 (major histocompatibility complex, class II, DQ beta 1)
- HLA-DRB1 (major histocompatibility complex, class II, DR beta 1)
- HNRNPA1 (heterogeneous nuclear ribonucleoprotein A1)
- IFNL1 (interferon lambda 1)
- IL21 (interleukin 21)
- IL27 (interleukin 27)
- IL32 (interleukin 32)
- IL6 (interleukin 6)
- KLRK1 (killer cell lectin like receptor K1)
- MBP (myelin basic protein)
- MMP2 (matrix metallopeptidase 2)
- MMP9 (matrix metallopeptidase 9)
- MOG (myelin oligodendrocyte glycoprotein)
- NEFH (neurofilament heavy chain)
- NEFL (neurofilament light chain)
- NFKB1 (nuclear factor kappa B subunit 1)
- PVR (PVR cell adhesion molecule)
- S100B (S100 calcium binding protein B)
- TNFRSF18 (TNF receptor superfamily member 18)
- VPS37A (VPS37A subunit of ESCRT-I)
- ZEB1 (zinc finger E-box binding homeobox 1)
